# T cell receptor complex

Organism: Xenopus tropicalis
Source: Gene Ontology annotations
Aspect: cellular component
Evidence codes: IBA biological aspect of ancestor

A protein complex that contains a disulfide-linked heterodimer of T cell receptor (TCR) chains, which are members of the immunoglobulin superfamily, and mediates antigen recognition, ultimately resulting in T cell activation. The TCR heterodimer is associated with the CD3 complex, which consists of the nonpolymorphic polypeptides gamma, delta, epsilon, zeta, and, in some cases, eta (an RNA splice variant of zeta) or Fc epsilon chains.

Genes annotated directly (1):
- LOC116408860: part of, IBA

Further genes annotated to more specific terms (3):
cd247, cd3e, cd3g

Identifier: GO:0042101
Synonyms: T lymphocyte receptor complex; T-cell receptor complex; T-lymphocyte receptor complex; TCR complex
Parent terms: is a plasma membrane signaling receptor complex
Child terms with annotated genes: alpha-beta T cell receptor complex (3)
